# octylphenol

Organism: Homo sapiens
Source: Harmonizome dataset CTD Gene-Chemical Interactions
Set type: chemical
Association: gene-chemical associations by manual literature curation
Measurement: association by literature curation

Genes (14):
LEP, MAP2K1, RETN, MAPK1, ADIPOQ, MAPK3, PRL, TRPV6, BCL2, ALPL, ESR1, TRPV5, TH, S100G

Link: http://ctdbase.org/detail.go?type=chem&acc=C474055
